Set: cysteine biosynthetic process (GO:0019344)
Species: Caenorhabditis elegans
Database: WormEnrichr library GO Biological Process GeneRIF
Set type: genes linked to the term through PubMed papers that mention both

Genes (22):
- asm-3 (Putative sphingomyelin phosphodiesterase asm-3;Sphingomyelin phosphodiesterase)
- atf-7 (Transcription factor atf-7)
- ccz-1 (Vacuolar fusion protein CCZ1 homolog)
- ced-3 (Cell death protein 3 subunit p17)
- cep-1 (Transcription factor cep-1)
- clc-1 (Claudin)
- cpl-1 (Cathepsin L-like)
- cpr-4 (Cathepsin B-like cysteine proteinase 4)
- egl-1 (Programmed cell death activator egl-1)
- exc-9 (Cysteine-rich protein 1)
- gcs-1 (Glutamate--cysteine ligase)
- hif-1 (Hypoxia-inducible factor 1;PAS domain-containing protein)
- ire-1 (Serine/threonine-protein kinase;non-specific serine/threonine protein kinase)
- kin-10 (Casein kinase II subunit beta)
- noca-1 (Non-centrosomal microtubule array protein 1)
- npp-14 (Nuclear pore complex protein 14)
- odr-8 (Ufm1-specific protease)
- ptrn-1 (Patronin (microtubule-binding protein) homolog)
- selt-1.1 (Thioredoxin reductase-like selenoprotein T homolog selt-1.1)
- selt-1.2 (Thioredoxin reductase-like selenoprotein T homolog selt-1.2)
- skn-1 (BZIP domain-containing protein;Protein skinhead-1)
- tbg-1 (Tubulin gamma chain)
